schwannomatosis 1
Xenopus laevis, Alliance of Genome Resources disease annotations

A schwannomatosis that has material basis in germline heterozygous mutation in the SMARCB1 gene on chromosome 22q11.23.

Identifier: DOID:0070480
Synonyms: SMARCB1-related schwannomatosis; SWN1; SWNTS1
Parent terms: is a schwannomatosis
Evidence codes: IEA electronic annotation

Associated genes (2):
- smarcb1.S (SWI/SNF related BAF chromatin remodeling complex subunit B1 S homeolog): implicated via orthology, IEA based on SMARCB1 (Hsa)
- smarcb1.L (SWI/SNF related BAF chromatin remodeling complex subunit B1 L homeolog): implicated via orthology, IEA based on SMARCB1 (Hsa)
